Organism: Homo sapiens
Source: miEAA, miRTarBase mature

microRNAs (2):
- hsa-miR-375-3p
- hsa-miR-9-5p

microRNA set: BOD1L1
